Organism: Rattus norvegicus
Source: Rat Genome Database Pathway Ontology annotations
Evidence codes: ISO sequence orthology

Genes annotated directly: ISO from SMPDB (27):
Akr1c3, Alox12, Alox12b, Alox15, Alox15b, Alox5, Cbr1, Cyp2b3, Cyp2c79, Cyp2e1, Cyp2j4, Cyp2u1, Cyp4f18, Cyp4f6, Ephx2, Ggt1, Gpx1, Lta4h, Ltc4s, Pla2g4b, Prxl2b, Ptgds, Ptges, Ptgis, Ptgs1,
Ptgs2, Tbxas1

Pathway: antipyrine drug pathway
The pharmacokinetics/pharmacodynamics of anitpyrine, an analgesic and antipyretic drug used to relieve pain and fever.  It is thought to inhibit prostaglandin biosynthesis. Genetic variations can result in changes in drug availability and can cause differences in the response of the organism to the drug.
Identifier: PW:0001665
Parent terms: is a analgesic and/or antipyretic drug pathway
